AVER
Caenorhabditis elegans, WormBase anatomy annotations

Ventral cord interneuron, like AVD but outputs restricted to anterior cord.

Identifier: WBbt:0003863
Parent terms: is a lateral ganglion right neuron; is a head neuron; is a AVE; is a embryonic cell

Genes expressed here (50):
- acc-1 (Acetylcholine-gated chloride channel subunit acc-1;Ligand-gated ion channel 50): WBPaper00049020
- ace-2 (Carboxylic ester hydrolase): WBPaper00049020
- acr-2 (Acetylcholine receptor subunit beta-type acr-2): WBPaper00060815
- add-1 (Adducin-related protein 1;Class II aldolase/adducin N-terminal domain-containing protein): WBPaper00040733
- ast-1 (Transcription factor ast-1): WBPaper00027206
- cam-1 (Tyrosine-protein kinase receptor cam-1): WBPaper00003851
- cho-1 (High-affinity choline transporter 1): WBPaper00049020
- crh-1 (CREB homolog crh-1): WBPaper00057205
- dop-3 (Dopamine receptor 3): WBPaper00060815 | enriched, WBPaper00061340
- exc-7 (RRM domain-containing protein): WBPaper00058767
- fax-1 (Nuclear hormone receptor family member fax-1): WBPaper00026828 | enriched, WBPaper00061340
- flp-1 (SQPNFLRF-amide): WBPaper00003193; WBPaper00024197
- frpr-16 (G-protein coupled receptors family 1 profile domain-containing protein): WBPaper00061871
- frpr-4 (G-protein coupled receptors family 1 profile domain-containing protein): WBPaper00048822
- gab-1 (Gamma-aminobutyric acid receptor subunit beta): WBPaper00050266
- glr-1 (Glutamate receptor 1): WBPaper00004567; WBPaper00002308; WBPaper00060815 | enriched, WBPaper00061340
- glr-2 (Glutamate receptor 2): WBPaper00004567; WBPaper00024385; WBPaper00060815 | enriched, WBPaper00061340
- glr-4 (GLutamate Receptor family (AMPA)): WBPaper00060815
- glr-5 (GLutamate Receptor family (AMPA)): WBPaper00004567 | enriched, WBPaper00061340
- got-1.2 (Aspartate aminotransferase, cytoplasmic): WBPaper00054184
- grk-2 (G protein-coupled receptor kinase 2): WBPaper00053144
- grld-1 (RRM domain-containing protein): WBPaper00037743
- ilys-4 (lysozyme): uncertain, WBPaper00049981
- inx-19 (Innexin-19): WBPaper00060815 | enriched, WBPaper00061340
- kel-8 (BACK domain-containing protein;BTB domain-containing protein;Kelch-like protein 8): WBPaper00027017
- lgc-54 (Ligand-Gated ion Channel): WBPaper00061787
- lin-11 (Protein lin-11): WBPaper00004906; WBPaper00060123 | enriched, WBPaper00061340 | uncertain, WBPaper00060815
- lin-41 (Protein lin-41): WBPaper00061922
- magi-1 (Guanylate kinase;Membrane-associated guanylate kinase, WW and PDZ domain-containing protein 2;PDZ domain-containing protein): WBPaper00034656
- msi-1 (RNA-binding protein Musashi homolog 1): WBPaper00045009
- ncam-1 (NCAM (neural cell adhesion molecule) homolog): WBPaper00033047
- ncs-1 (Neuronal calcium sensor 1): WBPaper00050713
- nmr-1 (LITAF domain-containing protein): WBPaper00004567; WBPaper00004836; WBPaper00060815
- nmr-2 (Ionotropic glutamate receptor C-terminal domain-containing protein;PBPe domain-containing protein): WBPaper00004567
- ocr-2 (Ion transport domain-containing protein): WBPaper00060815
- rig-1 (neuRonal IGCAM): WBPaper00033047
- rig-6 (Contactin rig-6): WBPaper00033047
- ser-1 (G-protein coupled receptors family 1 profile domain-containing protein): WBPaper00049556
- srab-24 (G_PROTEIN_RECEP_F1_2 domain-containing protein): WBPaper00053510
- tax-6 (Serine/threonine-protein phosphatase 2B catalytic subunit): WBPaper00005148
- tor-2 (Torsin): WBPaper00025083
- twk-2 (Potassium channel domain-containing protein): WBPaper00064001
- twk-40 (Potassium channel domain-containing protein): WBPaper00064001
- ubr-1 (E3 ubiquitin-protein ligase ubr-1): WBPaper00054184
- unc-17 (Vesicular acetylcholine transporter unc-17): WBPaper00049020 | enriched, WBPaper00061340
- unc-3 (Transcription factor unc-3): WBPaper00049020 | enriched, WBPaper00061340
- unc-42 (Homeobox protein unc-42): WBPaper00003555; WBPaper00049020; WBPaper00060123; 1 more | enriched, WBPaper00061340
- unc-80 (Protein unc-80): WBPaper00064001 | enriched, WBPaper00061340
- wrk-1 (Ig-like domain-containing protein): WBPaper00033047 | enriched, WBPaper00061340
- zag-1 (Zinc finger E-box-binding homeobox protein zag-1): WBPaper00055360; WBPaper00060123

Genes expressed here: WBPaper00060123 | enriched, WBPaper00061340 (4):
- ceh-44 (Homeobox protein cut-like ceh-44)
- ceh-48 (One cut domain family member)
- ceh-8 (Homeobox domain-containing protein;Homeobox protein ceh-8)
- zfh-2 (Zinc Finger and Homeobox;Zinc finger homeobox protein 4;Zinc finger protein)

Genes expressed here: WBPaper00060123 (12):
ceh-100, ceh-21, ceh-30, ceh-38, ceh-39, ceh-41, ceh-58, ceh-74, ceh-82, ceh-88, ceh-89, nsy-7

Genes expressed here: enriched, WBPaper00061340 (284):
acr-14, acr-9, acy-1, add-2, agr-1, AH9.4, AH9.6, arp-1, arrd-4, atf-2, B0041.11, B0294.1, B0395.3, blos-9, C01G5.25, C03A3.1, C08G9.1, C09F5.3, C09G5.13, C11E4.8, C14A11.2, C17E4.1, C17E4.19, C17E4.20, C17H11.6,
C18E9.8, C23H3.9, C31H1.1, C31H5.5, C35C5.10, C42D4.18, C52A10.3, C54E10.6, cah-1, cah-6, calf-1, cank-26, cat-6, cccp-1, ccdc-149, ccep-135, CD4.1, cdh-4, cdh-9, clec-266, clik-3, cls-3, col-122, cpb-1, cpd-2,
crml-1, cutl-28, cyld-1, dbd-10, dod-17, dop-1, dop-5, dyrb-1, egl-21, egl-44, egl-46, enri-2, etr-1, eva-1, F10G2.4, F11C1.7, F13E9.11, F15E6.6, F15G9.1, F16B3.3, F16F9.1, F21C10.3, F21D9.11, F23C8.13, F26F12.3,
F28C10.1, F28C10.4, F28E10.1, F32D1.3, F32D8.15, F33A8.7, F35A5.8, F35D2.3, F36H1.11, F38B6.6, F39B2.3, F43C9.2, F46B6.2, F46H5.3, F47G4.4, F48E3.6, F53C3.4, F53C3.5, F53F8.6, F53H4.4, F54E4.3, F57B7.2, far-2, fbxa-137, fbxa-64,
fbxb-115, fbxb-37, fbxb-7, fbxc-29, fem-1, flh-2, flp-6, fmi-1, frm-3, ftt-2, gadr-2, gakh-1, glb-10, glb-18, glb-6, gly-12, gnrr-1, gpa-7, gpb-1, gpr-158, gsp-4, H11E01.3, hex-1, hil-7, hinf-1,
his-35, his-37, his-41, his-61, hlh-14, hlh-16, hmit-1.3, hsd-2, hsp-16.48, hst-6, htp-1, ift-43, igcm-4, ins-17, jip-1, jkk-1, jnk-1, K01D12.5, K04C2.3, K05F6.14, K09E4.4, K09F6.13, K12H6.4, kcc-2, kola-3,
kpc-1, lad-2, lap-2, lelo-3, lgc-39, lgc-53, lgc-56, lin-2, lin-24, lntl-1, lron-11, lron-15, lron-7, M01H9.5, M176.5, M57.1, mab-20, mab-21, madf-3, magu-3, marc-4, max-1, mec-12, mfsd-8.2, mkk-4,
mnr-1, mod-1, mtm-5, nca-2, ncs-2, neto-1, nhr-154, nlf-1, nlp-12, nlp-15, nlp-21, nlp-59, nmtn-1, npr-13, nsf-1, nssp-33, nssp-60, nssp-84, oops-1, paf-2, pag-3, pbo-5, prmn-1, ptrg-1, pxf-1,
R02D5.1, R02F2.1, R04E5.7, R07H5.11, R10E11.5, R12B2.8, R13H4.5, rab-19, rev-1, rgs-6, ric-19, rpm-1, rpy-1, sad-1, sax-3, sbt-1, sdz-16, slc-17.1, sol-1, sol-2, sox-3, sphr-1, sprr-3, srsx-30, srx-18,
stg-1, stg-2, sto-2, sto-6, str-81, syd-9, syg-1, T01D3.3, T04F8.9, T05B11.7, T19D7.7, T23B12.6, T23F2.5, T28D9.1, tag-244, tbc-18, tbc-7, tent-5, tmed-13, trpp-9, trt-1, tsp-14, ttr-3, ttr-6, twk-17,
twk-32, twk-37, txt-19, uev-1, ugt-50, unc-53, unc-7, unc-75, unc-76, upp-1, W05E10.5, Y110A2AL.4, Y11D7A.3, Y17G7B.22, Y17G9B.2, Y39A1A.24, Y40C5A.4, Y43F8C.3, Y44E3A.1, Y46D2A.1, Y67D8C.9, Y69H2.17, Y6E2A.10, Y71G12B.18, Y71G12B.31,
Y73F8A.5, ZC443.2, ZC443.3, ZC443.4, zig-8, ZK512.11, ZK54.3, ZK783.7, ZK867.2
